protein S-nitrosylation and denitrosylation
Saccharomyces cerevisiae, YeastCyc, ConsensusPathDB

Genes (1):
SFA1
